# BCLAF1_ENCODE

Organism: Homo sapiens
Source: Enrichr library ENCODE and ChEA Consensus TFs from ChIP-X
Set type: target genes near binding peaks of a transcription factor in ChIP experiments

Genes (851):
AAAS, AAR2, ACADM, ACBD5, ACBD6, ACP2, ACSF3, ADAM17, ADAT2, ADPRS, ADSS2, AGK, AGO3, AHCTF1, ALG10, ALKBH2, AMD1, AMDHD2, ANAPC5, ANKRD40, ANO8, AP2B1, AP2S1, AP3S2, AP4B1,
API5, APOM, APOO, AQR, ARHGAP4, ARID2, ARL5A, ARL6IP6, ARL8B, ARRDC3, ASF1A, ATAD2B, ATG5, ATL3, ATP5PF, ATP6V1G2, ATR, AUP1, AURKAIP1, B3GALT4, B4GALT7, BANF1, BANP, BAX, BAZ2A,
BCAT2, BET1L, BHLHE40, BIRC6, BKGD, BMS1, BMS1P4, BRF2, BRIX1, C12orf57, C17orf75, C3orf18, C6orf52, C6orf89, C8orf33, CACYBP, CAP1, CBLL1, CBX3, CCAR2, CCDC126, CCDC71L, CCDC85B, CCDC88A, CCDC90B,
CCDC97, CCNC, CCNL1, CCNT1, CCT7, CD55, CD68, CDC123, CDC50A, CDC73, CDCA3, CDIPT, CDK5, CDK5RAP1, CENPP, CENPT, CEP170, CEP290, CEP85L, CFAP298, CHAMP1, CHD2, CHP1, CITED2, CLASP1,
CLTC, COA6, COG8, COMMD2, COMMD3, COMMD3-BMI1, COPS2, COPS4, COPS5, COPS7A, COPS7B, COQ3, COQ4, COX16, CPSF1, CREBZF, CSPP1, CSTPP1, CTNNB1, CTR9, CUL4A, CWC27, CXorf58, CYP4V2, CYREN,
DBF4, DCAF10, DCDC1, DCLRE1B, DCP1A, DCPH1, DDX1, DDX18, DDX55, DHPS, DHX8, DMAP1, DMTF1, DNAJB12, DNAJB14, DNAJB2, DNAJB4, DNAJC11, DNAJC16, DNAJC2, DNAJC24, DNAJC25, DNAJC25-GNG10, DPAGT1, DPH7,
DPM3, DPP8, DPP9, DPY19L4, DR1, DRG2, DSTYK, DTWD1, DXO, EDC4, EEF1A1, EEF2K, EFCAB7, EGR1, EIF1, EIF1AD, EIF1B, EIF2D, EIF4E2, EIF5B, ELAVL3, EMC4, EME2, EMG1, ENY2,
EPB41L4A-AS1, EPC1, EPCIP-AS1, EPN1, ERCC6L2, ERCC6L2-AS1, ERI1, ERP44, EXD1, EXD2, EXOSC4, EZH2, FAM133B, FAM168A, FAM227B, FANCM, FBXO22, FBXO5, FBXW2, FEM1B, FIRRM, FKBP3, FMC1, FRA10AC1, FRG1,
FRS3, FTL, FUBP3, GABPA, GADD45A, GALK2, GAS5, GBA1, GCLM, GCN1, GFER, GFM1, GFM2, GGA1, GIN1, GLI4, GMEB2, GNG5, GORASP2, GOT2, GPBP1L1, GRPEL2, GSPT1, GSTCD, GTF2H2C,
GTF2H2C_2, GTF3C3, GTPBP2, GTPBP3, H1-10, H1-10-AS1, H1-3, H1-5, H2AC13, H2AC14, H2AC15, H2AC16, H2AC17, H2AC20, H2AC21, H2AC25, H2AC6, H2AC8, H2AX, H2BC13, H2BC15, H2BC17, H2BC18, H2BC21, H2BC26,
H2BC4, H2BC5, H2BC8, H2BC9, H3C1, H3C10, H3C13, H3C7, H4C1, H4C11, H4C12, H4C3, H4C4, H4C5, H4C8, HCFC1R1, HELQ, HEMK1, HEXIM1, HIGD2A, HIKESHI, HINT3, HIRA, HMBOX1, HMGA1,
HMGN4, HMGXB3, HNRNPA1L2, HNRNPA2B1, HNRNPD, HNRNPF, HNRNPU, HSD11B1L, HSP90AB1, HSPD1, HSPE1, HSPE1-MOB4, HTRA2, HUS1, IFT46, IFT56, IFTAP, IGF2BP3, IGHMBP2, INO80B, INO80B-WBP1, INTS12, INTS14, INTS4, INTS5,
INTS9, INVS, IPO4, IPPK, ISY1, ISY1-RAB43, ITGB3BP, JADE1, JPX, JRK, JUN, JUNB, JUND, KBTBD4, KCTD20, KCTD5, KDM1A, KDM3B, KIAA0586, KIF22, KIF27, KLF6, KLHL20, KMT2E, KNSTRN,
LAS1L, LEMD2, LIG1, LIN9, LINC00273, LINC01547, LMAN2, LMNB1, LOC100131564, LOC100132356, LOC100272217, LOC100288842, LOC100506548, LOC100506804, LOC100507250, LOC145783, LOC153684, LOC644961, LOC652276, LOC728743, LSG1, LTN1, LUC7L2, LYL1, LYSMD1,
LZIC, MAD2L1BP, MAF1, MAN2C1, MBNL1, MBTPS2, MCEE, MCM3AP, MDC1, MDH1, MDH2, MED14, MED18, MED23, MEIG1, MEPCE, METTL18, METTL5, METTL9, MGA, MICOS13, MIR142, MIR21, MIR3175, MIR3188,
MIR3190, MIR3191, MIR3648-1, MIR3656, MIR3687-1, MIR4519, MIR4530, MIR4638, MIR4647, MIR663A, MITD1, MKRN2, MLEC, MNAT1, MPDU1, MPHOSPH10, MPLKIP, MRM1, MRPL1, MRPL13, MRPL16, MRPL21, MRPL24, MRPL3, MRPL30,
MRPL39, MRPL40, MRPL44, MRPL48, MRPL58, MRPS16, MRPS18C, MRPS31, MRPS34, MSH4, MTBP, MTERF4, MTG1, MTIF2, MTMR9, MTOR, MTR, MUS81, MYL12A, MYLIP, NBN, NCBP1, NCLN, NCOR1, NDC1,
NDUFAF1, NDUFB10, NDUFB7, NDUFC2, NDUFC2-KCTD14, NDUFS3, NDUFS7, NFATC3, NFE2L2, NFKBIL1, NFYA, NIF3L1, NIP7, NIPBL, NKAP, NKAPD1, NME1, NME1-NME2, NME3, NMNAT1, NOL7, NOL8, NOP16, NOSIP, NPAS4,
NPLOC4, NR1H2, NR1H3, NSA2, NSD3, NSFL1C, NSL1, NSMAF, NSUN4, NUDCD1, NUDT13, NUDT5, NUF2, NUP107, NUP153, NUP54, NUS1, NUTF2, NVL, OARD1, OGFOD2, OGT, OPA1, OTUD7B, PAFAH2,
PAK1IP1, PARP2, PAXBP1, PCBP2, PCID2, PCYT1A, PDCD10, PDCD2, PDCD6IP, PDE6D, PDS5A, PEMT, PEX13, PEX3, PFKM, PGAM5, PGBD2, PHB2, PHF19, PIGL, PIH1D2, PLK4, PNRC2, POLDIP3, POLG,
POLR3B, PPIH, PPIL1, PPIL3, PPP6R1, PPRC1, PRADC1, PRCC, PRDX1, PRICKLE4, PRKAB1, PRKAB2, PRP4K, PRPF18, PRPF40A, PRRG2, PRSS27, PRSS30P, PSCA, PSMB1, PSMB7, PSMC2, PSMD11, PTBP3, PTMA,
PTP4A2, PUM3, PUS10, PXT1, PYCR2, RAB18, RAB5A, RABGGTB, RAD1, RAD23A, RAD9B, RANBP1, RAP2C, RBBP5, RBM25, RBM28, RCOR3, RESF1, REXO4, RFC2, RFESD, RFX1, RGL2, RGS5, RHOBTB3,
RHOT2, RIC8A, RILP, RINT1, RMND1, RNF168, RNF216, RNU11, RNU12, RNU4ATAC, RNU6ATAC, RO60, RPL10, RPL11, RPL18, RPL22L1, RPL23AP53, RPL29, RPL35A, RPL36A, RPL36A-HNRNPH2, RPL37, RPL41, RPL7L1, RPPH1,
RPS12, RPS13, RPS19, RPS20, RPS25, RPS3A, RPS7, RPS8, RSBN1, RSL24D1, RSPH3, RTTN, RUVBL1, SACK1E, SAR1B, SAT1, SAV1, SBDSP1, SCAND1, SCARNA2, SCNM1, SCRIB, SDCCAG8, SDE2, SDHAF3,
SEC13, SEC22B, SEC24A, SECISBP2, SELENOH, SENP1, SERPINI1, SF3A3, SF3B6, SFT2D2, SGMS1, SH2B1, SH3GL1, SHARPIN, SLC25A40, SLC30A6, SLC33A1, SLC33A2, SLC38A2, SLC39A13, SLC39A3, SLC3A2, SLC44A1, SLC4A1AP, SLC4A2,
SLC9A1, SLTM, SLX9, SMARCD1, SMARCD2, SMG7, SMG7-AS1, SMIM13, SMIM20, SNAPC5, SNHG1, SNHG11, SNHG5, SNHG6, SNHG7, SNORA10, SNORA13, SNORA14B, SNORA17A, SNORA17B, SNORA33, SNORA50C, SNORA67, SNORA70, SNORA71D,
SNORA71E, SNORD101, SNORD104, SNORD12B, SNORD12C, SNORD22, SNORD25, SNORD26, SNORD27, SNORD28, SNORD29, SNORD30, SNORD31, SNORD35A, SNORD45A, SNORD45C, SNORD46, SNORD47, SNORD4B, SNORD50A, SNORD50B, SNORD54, SNORD55, SNORD74, SNORD75,
SNORD76, SNORD77, SNORD80, SNORD81, SNRNP200, SNRPB, SNRPD1, SNRPE, SNRPG, SNX14, SPHK1, SPHK2, SREK1, SREK1IP1, SRFBP1, SRP19, SRRM3, SRSF7, SSBP1, STOML2, STX16, STX16-NPEPL1, STX18, STYXL1, SUGCT,
SUGT1, SUPT7L, SYNGAP1, TACC3, TACO1, TADA1, TAF12, TAF1D, TATDN3, TBC1D13, TBP, TBPL1, TCF12, TDRD7, TEFM, TERF2, TFRC, TGS1, THAP2, THEM4, THOC6, THSD1P1, THUMPD3, TIGD1, TIGD6,
TIMM10, TIMM29, TIMM9, TLCD1, TMA16, TMED1, TMEM101, TMEM129, TMEM222, TMEM242, TMEM259, TMEM267, TMEM41A, TMEM68, TMEM69, TMPO, TMTC3, TNIK, TNPO3, TOMM20, TOMM22, TOP3B, TOR1AIP1, TPI1P2, TRA2B,
TRAF4, TRAPPC4, TRIM41, TRIM59, TRIP4, TRMT2A, TRUB2, TSLIG3B, TSPOAP1, TSSC4, TSTD2, TTC14, TTC5, TTI2, TTLL12, TUBA1B, TUBGCP3, TUT1, TVP23B, TXNDC9, TYW1B, UBC, UBE2D2, UCHL5, UGGT1,
UNC45A, UQCC1, UQCC6, USP15, USP30, USP32, USP48, USP5, USPL1, UTP11, UTP3, VKORC1, VPS25, VPS26C, VPS29, VPS45, VTA1, VTRNA1-1, VTRNA1-2, WASH2P, WASL, WDPCP, WDR11, WDR24, WDR36,
WDR70, WDR74, YBEY, YIPF2, YTHDF2, YY1, ZBTB11, ZBTB37, ZBTB45, ZC3H10, ZC3HC1, ZCCHC4, ZCWPW1, ZER1, ZFC3H1, ZFP62, ZKSCAN4, ZKSCAN8, ZMPSTE24, ZNF165, ZNF181, ZNF184, ZNF195, ZNF197, ZNF224,
ZNF3, ZNF35, ZNF391, ZNF398, ZNF410, ZNF425, ZNF451, ZNF554, ZNF579, ZNF581, ZNF596, ZNF646, ZNF668, ZNF7, ZNF768, ZNF79, ZNF837, ZNF846, ZNFX1, ZRANB2, ZSCAN12, ZSCAN22, ZSCAN25, ZSCAN31, ZSCAN9,
ZZZ3
